Transcription factor: FOXN1 (forkhead box N1)
Species: Homo sapiens
Database: ChEA3 tissue library, prostate
Content: genes co-expressed with the factor in samples of this tissue

Co-expressed genes (300):
RAPGEFL1, KRT4, LY6D, HS3ST6, ZNF750, CRYBG2, HR, AMN, TRIM29, GPX2, KRT16P3, PPL, KCND1, RARG, KRT13, DUOXA1, AC015688.3, TMPRSS4, KRT17P3, BATF, B3GNT8, MSLN, CYP2AB1P, FA2H, KRT17P1,
NECTIN4, SDCBP2, AC011513.3, DUOXA2, RHOV, TPSP2, CLDN4, KRT17P2, TRIM31, CAPN14, GRHL3, TGM5, DUOX2, GRB7, OVOL1, FOXI2, RHCG, HCG4P11, EPHX3, PTPRH, PGLYRP3, KRT16, SMIM5, B4GALNT3, GGT6,
ASS1, RNF39, LPCAT4, KRT23, TENT5B, PLCD3, MUC20P1, PADI1, PRSS22, HLA-G, HCG4P8, HCG4B, ELF3, FGFR3, VILL, EPS8L1, ADM, ARRDC2, BATF2, DEFB1, KLF5, PDLIM4, DTX4, VGLL1, DNAJC19P3,
TRIP10, KRT17P6, TJP2, UNC5B, KRT19P1, AC234582.2, LCN1P1, KRT16P4, DUOX1, NR1D1, CLCA4, TGM1, PIK3IP1, HCAR3, MMP28, TJP3, MAP3K8, CDH16, KRT5, PKP1, MYH14, SPRR2G, WFDC2, KRT17, KRT9,
CEACAM7, GTF2IRD1, RP11-314N13.10, AKR1C2, GABRR2, CDKN1C, NCCRP1, GCOM1, PLBD1, TBX6, KRT78, SCGB1A1, LYPD3, TNNT3, NECTIN1, ZNF219, HLA-H, GRHL1, RIPK4, PLCD1, SULT2B1, SECTM1, MYZAP, PIM1, APOL1,
GSTP1, HCG4P3, TRAF3IP2, SYT8, AURKC, B3GNT3, ARHGAP23, ATP2B4, RASSF5, LRRC8A, ECM1, RAB7B, GDPD3, TICAM1, CEACAM5, GATA3, N4BP3, EVPL, DEDD2, TACSTD2, EVPLL, TULP2, IFFO2, ITGB7, LAYN,
SNCG, CH17-431G21.1, TNNI2, PLEKHG6, GARIN4, ZBTB7C, BICD1P1, ALOX12, MUC20, RP11-342M1.6, TRPV4, KRT14, ABI1, SRPX2, PPP1R15A, HK2P1, IER5, ST6GALNAC2, MAP1LC3B2, HCG4P7, HES1, NRG2, SH3BP1, TMBIM1, PIK3C2B,
CD7, RP11-1166P10.1, THOC6, HAPLN3, PLAAT2, MUC4, AQP3, VASP, JUP, TTC9, KRT15, ZMYND15, MTCO1P40, KRT16P1, GNA15, CARD11, SEMA3B, AC069513.1, DUSP5, PSME1, RP11-432N13.2, AKR1C1, RPL39P5, ELF4, PSMB10,
CTD-2576F9.1, CASP1P2, S100A6, INPP1, COL4A6, C15orf62, CYP4F11, APOBEC3A, UGT1A8, UPK3BP1, SFN, MTCO3P22, SGPP2, XXBAC-BPG246D15.9, CSTB, CXCL16, HAS1, DLK2, SPRR3, CAPN8, SYN1, SLC26A9, CYP4F12, CIDEA, CBLC,
ADAM8, CDCA4P2, PNPLA2, GJB3, TRIM8, ARPC4-TTLL3, RNASE7, FOXQ1, ETV7, PTGS1, KRT83, PHLDA3, FAT2, CD82, SPINK4, AC002985.3, LPAR5, EGFL6, ST3GAL4, STX4, MAB21L4, TBC1D3D, ZHX1-C8orf76, ARSI, TGM7,
HIGD1AP1, FABP4, CTC-518B2.8, ALS2CL, DENND2C, NYAP1, SPNS2, EEIG1, CCDC120, IL22RA2, FOXE1, RHOXF1, BTBD16, KLK9, PDLIM1, SLC25A28, SLC25A47P1, TNFAIP2, KRT16P2, PPP1R13L, CLIC3, TBC1D10A, IL13, MXD1, TBC1D3C,
SBSN, ZDHHC13, TSKS, RP13-235E23.1, BIRC7, DEFB124, HAND1, PSD, IL20RB, RNF183, IFNGR2, PPP1R14A, WDR49, CTD-2587H24.4, CXCL17, SNX31, SMAD3, A4GALT, CES5A, CTD-2026G22.1, IL15RA, S100P, XPNPEP2, RP11-578F21.6, AC008074.1
